Organism: Homo sapiens
Source: DisGeNET, curated associations
Class: Disease or Syndrome

Associated genes (16):
- HNF1A (HNF1 homeobox A): score 0.70; CLINGEN, GENOMICS_ENGLAND; 7 papers
- HNF4A (hepatocyte nuclear factor 4 alpha): score 0.60; CLINGEN, GENOMICS_ENGLAND; 7 papers
- GCK (glucokinase): score 0.50; GENOMICS_ENGLAND; 0 papers
- INS (insulin): score 0.41; GENOMICS_ENGLAND; 0 papers
- LMNA (lamin A/C): score 0.41; GENOMICS_ENGLAND; 0 papers
- KCNJ11 (potassium inwardly rectifying channel subfamily J member 11): score 0.34; GENOMICS_ENGLAND; 0 papers
- HNF1B (HNF1 homeobox B): score 0.33; GENOMICS_ENGLAND; 0 papers
- PDX1 (pancreatic and duodenal homeobox 1): score 0.32; GENOMICS_ENGLAND; 0 papers
- ABCC8 (ATP binding cassette subfamily C member 8): score 0.32; GENOMICS_ENGLAND; 0 papers
- GATA6 (GATA binding protein 6): score 0.31; GENOMICS_ENGLAND; 0 papers
- INSR (insulin receptor): score 0.31; GENOMICS_ENGLAND; 0 papers
- NEUROD1 (neuronal differentiation 1): score 0.31; GENOMICS_ENGLAND; 2 papers
- KLF11 (KLF transcription factor 11): score 0.31; GENOMICS_ENGLAND; 0 papers
- BLK (BLK proto-oncogene, Src family tyrosine kinase): score 0.30; GENOMICS_ENGLAND; 0 papers
- PAX4 (paired box 4): score 0.30; GENOMICS_ENGLAND; 0 papers
- PPARG (peroxisome proliferator activated receptor gamma): score 0.30; GENOMICS_ENGLAND; 0 papers

Disease: Monogenic diabetes
UMLS: C3888631
